Transcription factor: ZNF408 (zinc finger protein 408)
Species: Homo sapiens
Database: ChEA3 tissue library, innate immunity
Content: genes co-expressed with the factor in samples of this tissue

Co-expressed genes (300):
SUGP1, CRYBA1, RP11-156G14.6, BUD13, OR1E1, PABPC1P8, CTD-2611O12.6, PABPC1P9, RP11-10F11.3, OR4C9P, AC093166.2, IGHV3-20, UBTFL5, CTC-352P4.1, PABPC1P13, CTD-2350C19.5, RP11-1217F2.22, RP11-201O14.1, PABPC1P6, AC002310.10, PABPC1P12, CTD-3018O17.5, RP11-395P16.1, AL355480.1, FAM27D1,
CEACAMP3, ADH1C, RP11-241F15.1, RP13-1056D16.2, RPL23AP75, FAM218A, UBTFL1, EEF1DP1, PSMD10P1, ACSM1, RP11-93I21.2, PLIN1, RP11-737O24.3, DSG1, BCO1, AC233755.2, RP11-314N13.10, IGKV3-11, CFL1P5, PCNAP3, MTND5P19, RP11-674I16.2, RBM11, ZBTB24, NRAP,
RP11-161H23.8, XXBAC-B33L19.15, ZDHHC23, LRRC37A11P, RPS3AP44, ARL9, PSMC1P5, CFAP100, LLNLR-285B5.1, KB-1027C11.4, FDPSP8, RP11-822E23.6, PGBD1, OAZ3, MTND5P9, SETP10, GLYATL1P2, TBC1D29P, HSPE1P27, ZMYM1, C12orf42, CCDC32, CTD-2616J11.11, AC009961.5, RPL39P36,
GLRA1, TTC21A, FAM86C1P, RP11-159F24.2, LIPE, COA1, NRIP2, RNPS1P1, AP4M1, CDAN1, IGKV3D-11, RPSAP76, TLL2, GEMIN8, DDX6P2, HMGB1P3, ACSM3, AC004381.8, IGKJ3, DMRT1, RP11-61D1.3, ADAMTS6, RP1, IGHV3-43, RP11-15B24.5,
IGKJ5, CTD-2207O23.12, URGCP, ABCB1, RP11-648O15.1, DUX4L45, MARK2P4, PABPC1L2A, CLDND2, RPL9P3, IGKJ4, ARHGAP42P5, SMIM10, RP11-371E8.4, ZSCAN12, ZNF599, ERCC5, ZNF136, ELK4, PXMP2, IGHEP2, AC011330.5, OR7A17, ST3GAL3, AL132640.1,
CTA-313A17.2, ACTL11P, CACNA1I, ZNF566, TBC1D25, S1PR1, SLC35A2, LENG1, FBXO7, TRIM61, RPUSD4, BBIP1, GALNTL5, DUX4L31, ENPP7P8, RP11-278C7.1, MANBAL, RPP40, CNGA1, FBXO5, IGHJ4, TFAP2E, AC241585.1, STX16-NPEPL1, ZNF653,
TENT5C, JMJD4, HSD11B1L, AC009060.2, MTND5P35, ZNF341, ZNF33B, C4BPA, BRD9, DDX31, CIAO3, STIM1, MDH1B, DIPK2B, NEK10, BRF2, FGD3, CRIPTO, WDR46, KASH5, RP11-468E2.4, RGN, PLA2G4D, ZNF862, ACBD4,
OFCC1, GTF2H2C_2, EVA1C, ALG1L1P, AC245100.1, GRAPL, DAQB-143M3.10, TBC1D26, RP11-16E23.4, NTRK1, RBM15, MYPN, AGGF1P8, ZC3H3, GLYATL1, CRADD, FHIP2B, C8orf44, IGKJ1, TM9SF1, CEACAM5, STK17A, SPATA2L, TBC1D3B, SYPL1,
RP11-34P1.1, RPP25L, CFL1P2, HEATR4, ELF3, SUCLG2P4, SFR1, AL353662.1, CTD-2192J16.17, ABHD14A, FXYD3, SGO1, GALNT15, NPAS1, RP11-163E9.1, SLC7A13, LDHAL6A, RP11-729L2.2, PLEKHG7, SCTR, RP11-104G3.2, CD160, ANGPT2, RIPPLY3, PPT2,
FOXI3, LYRM2, RP11-646I6.3, RPL18AP15, SLC2A5, GLRA3, RNLS, EGLN2, RP11-452D2.2, HCG27, IGKV3OR2-268, RMDN1, AMY2B, PSPN, TIGD5, CCDC38, TGIF2, GS1-124K5.2, AC136289.1, BORCS6, HNF4A, BORCS8, RPS2P45, SULT1E1, DYDC1,
PAEP, NUP54, AC241377.1, ITIH4, CEACAM21, TRAPPC2B, AC129492.1, SPATA31C1, ZDHHC16, SHQ1, DENND6B, IGKJ2, GAR1, GEMIN7, B4GALT7, C6orf47, POLR2C, WNT7B, TRMT44, CCDC159, JAK3, RP11-552F3.12, MIEN1, ANKHD1, EDC4,
ZNF846, RP11-694O4.1, TMEM167B, NPHS1, IGHM, ACTR1A, RP11-9J18.1, RP11-147I3.1, PSMF1, BX004987.1, RPL23AP7, PROX2, RP11-495P10.10, MOB2, GSTZ1, EIF2B2, PLPP5, PELI3, ACSF2, CCDC192, CTD-2369P2.10, TMEM268, RILPL2, OXER1, NOL9
